RRP15
Homo sapiens, miEAA, miRTarBase mature

microRNAs (16):
hsa-miR-124-3p, hsa-miR-16-5p, hsa-miR-221-5p, hsa-miR-26b-5p, hsa-miR-30a-5p, hsa-miR-3672, hsa-miR-4433a-3p, hsa-miR-4768-3p, hsa-miR-4786-5p, hsa-miR-4793-5p, hsa-miR-5186, hsa-miR-6502-3p, hsa-miR-6864-3p, hsa-miR-6888-5p, hsa-miR-769-5p, hsa-miR-8073
